triglyceride-rich lipoprotein particle clearance (GO:0071830)
Homo sapiens, miEAA, GO Annotations indirect mature

microRNAs (3):
- hsa-miR-1908-5p
- hsa-miR-199a-3p
- hsa-miR-199a-5p
